# cell-cell adhesion

Organism: Candida tropicalis MYA-3404
Source: Gene Ontology annotations
Aspect: biological process
Evidence codes: IEA electronic annotation

The attachment of one cell to another cell via adhesion molecules.

Genes annotated directly: acts upstream of or within, IEA (12):
AAF1 CEK1 CTRG_00478 CTRG_02074 CTRG_04858 MNT1 MNT2 NOT5 RBR2 SOK1 STE2 YPS7

Further genes annotated to more specific terms (9):
ADH1 CHS7 CRK1 CTRG_01910 PRA1 RAP1 SFL1 SFL2 YVC1

Identifier: GO:0098609
Parent terms: is a cell adhesion
Child terms with annotated genes: leukocyte cell-cell adhesion (1); adhesion between unicellular organisms (8)
